nuclear pore central transport channel
Caenorhabditis elegans, Gene Ontology annotations

The central substructure of the nuclear pore complex (NPC), through which nucleocytoplasmic transport of RNAs, proteins and small molecules occurs. The central transport channel is filled with FG-nucleoporins, which form a selective barrier and provide a series of binding sites for transporter proteins. Characterized S. cerevisiae FG-nucleoporins include Nup159p, Nup145Np, Nup116p, Nup100p, Nsp1p, Nup57p, Nup49p, Nup42p, Nup53p, Nup59p/Asm4p, Nup60p and Nup1. Characterized vertebrate FG-nucleoporins include Nup214, Nup98, Nup62, Nup54, Nup58/45, NLP1, and Nup153.

Identifier: GO:0044613
Synonyms: nuclear pore central channel; nuclear pore central plug; nuclear pore transport channel
Parent terms: is a nuclear protein-containing complex; part of nuclear pore
Aspect: cellular component
Evidence codes: IBA biological aspect of ancestor

Genes annotated directly: part of, IBA (6):
npp-1, npp-11, npp-19, npp-4, nxt-1, ran-4
